Myb (Myb proto-oncogene, transcription factor)
Mus musculus, UniBind robust binding sites

Method: ChIP-seq peaks with a well-placed motif match, within 1000 bases of a transcription start site; from most of the collection's experiments

Genes with a site, most supported first (741):
Rb1cc1 ENSMUSG00000090031 Vcpip1 Gm39590 Sdhaf4 ENSMUSG00000102495 Ptp4a1 ENSMUSG00000102985 Gm18800 Gm20257 ENSMUSG00000093843 Cnppd1 Retreg2 Glrp1 Gm28199 Hes6 Asb1 Steap3 Gm37772 Gm25384 Gm29597 Rab7b Ptprc Gm5833 Mr1
Qsox1 Rcsd1 Nuf2 Pcp4l1 Tagln2 Dusp23 Sdccag8 Cep170 Cox20 ENSMUSG00000086350 Hnrnpu Acbd3 Fbxo28 Taf1a Gm37168 Ints7 Dtl Nek2 Gm38037 Rmnd1 Dcph1 Fbxo30 ENSMUSG00000097007 ENSMUSG00000110737 Bclaf1
ENSMUSG00000069713 Gm6906 4930401C15Rik Cep57l1 Sesn1 Ranbp2 Dnajb12 Supv3l1 4930507D05Rik Hnrnph3 Pbld2 Bcr Gstt2 Sumo3 Gm49325 Prss57 Ptbp1 E130317F20Rik Elane Arhgap45 Sbno2 Dazap1 Slc39a3 Smim24 Cep83
Cep83os Gm29685 Glipr1 Nup107 Cand1 Gm35865 B4galnt1 Ddit3 ENSMUSG00000092384 LOC139637967 Nab2 ENSMUSG00000040195 Ptges3 Timeless Myl6b ENSMUSG00000083792 Fam161a Pus10 Pex13 Ccdc88a Med7 Gm12195 Uqcrq Gm2a Larp1
Trim17 H2ac25 H2bc26 ENSMUSG00000106175 Nlrp3 Top3a Smcr8 Cenpv Ubb ENSMUSG00000087120 Tmem107 Polr2a Txndc17 4933427D14Rik Gm57849 Spns3 Zzef1 Cyb5d2 Cluh Gm45027 Ssh2 Nek8 Tlcd1 Spag5 Tmem97
Evi2b 5730455P16Rik Ap2b1 Chct1 Cltc Spag9 Tob1 Luc7l3 Zfp652 Kpnb1 Psmb3 Hspb9 Coa3 Cntd1 G6pc3 Hexim1 ENSMUSG00000106014 Pecam1 Milr1 ENSMUSG00000087393 Cdc42ep4 Cd300lb Unk Mfsd11 Srsf2
Tmc6 Asxl2 1110002L01Rik Dnajc27 Slc66a3 Cbll1 Gm29541 Sypl1 4933406C10Rik Atxn7l1 Prps1l1 Gm33340 Dnajb9 Mir5627 Psma6 Nin Six4 Rdh11 Acyp1 Cipc Vrk1 Ccnk Setd3 Yy1 Gm34220
Hsp90aa1 Adss1 ENSMUSG00000093765 Pfkp Elmo1 Slc17a4 ENSMUSG00000100760 Gm47730 Gm29458 Gm47732 ENSMUSG00000114665 Riok1 Cage1 Nedd9 ENSMUSG00000114585 Cenpp Nol8 Cks2 Dok3 B230219D22Rik ENSMUSG00000021557 ENSMUSG00000113257 Hmgcr Rad17 ENSMUSG00000052293
ENSMUSG00000078941 Il3ra Ngly1 Oxsm Vdac2 ENSMUSG00000114352 Lrmda Gm52992 Arf4 ENSMUSG00000090861 Glt8d1 Spcs1 Bap1 Phf7 Eaf1 Mettl6 Ankrd28 Ercc6 ENSMUSG00000086124 Gm18811 Fbxo34 Rnase4 Ang Mir686 Mcpt8
Ctsg Lrrc63 Lcp1 Zc3h13 Kbtbd6 Gm32455 ENSMUSG00000088971 Retreg1 Ropn1l Gm49208 Pabpc1 Ywhaz Klf10 Rnf139 Gm49356 Gm36617 ENSMUSG00000115946 Rbfox2 Gm26329 Cyth4 ENSMUSG00000116287 Josd1 8430426J06Rik Poldip3 Rnu12
Nup50 Zbed4 Arid2 Prkag1 Tuba1b ENSMUSG00000116223 Atf1 Tmt1a Pou6f1 Gm49492 Dazap2 ENSMUSG00000097093 Zfp740 Cbx5 Hnrnpa1 Mefv Zc3h7a Spag6l Rimbp3 Gm49679 Gm15657 ENSMUSG00000116728 4932412D23Rik ENSMUSG00000097896 D16Ertd472e
Krtap13-22 Krtap13-24 A930006K02Rik Gm49626 Gm49625 Plg Mrpl18 Tcp1 Tbp Psmb1 Lnpep Zfp54 Prss22 Amdhd2 Meiob Tbc1d22b Tmem217 Tmem217b Gm28052 Brd4 Gm26549 Gm50050 Adgrf1 Gm25008 Polh
Xpo5 Trem3 Sema6b Rfx2 Gm49887 Vapa Tgif1 Gm9320 Gm31645 Eif2ak2 Hnrnpll Srsf7 Ttc39d ENSMUSG00000065319 0610012D04Rik Calm2 Mir1901 ENSMUSG00000097440 Gm50035 Fam13b Brd8 Kif20a Gm50199 Tnfaip8 Zfp608
Gm4221 Marchf3 Nedd4l Psmg2 Cep76 Tcf4 Tesmin Tcirg1 Snx32 ENSMUSG00000043488 Neat1 ENSMUSG00000098974 ENSMUSG00000098986 Arl2 Gm50198 Rasgrp2 Prdx5 Trmt112 Asrgl1 ENSMUSG00000024658 Prpf19 Dtx4 Zfp91 Lpxn Gm44505
Gnaq Gm50277 Gm3443 2410080I02Rik Cdc37l1 Ermp1 Uhrf2 9130016M20Rik Lipn Gm50147 Pcgf5 Tm9sf3 Frat2 Pyroxd2 Slc25a28 BC037704 Erlin1 2310034G01Rik Cfap43 Mxi1 ENSMUSG00000097636 Pdcd4 Fhip2a B230217O12Rik Meig1
Fam107b Usp6nl ENSMUSG00000118578 Vim Mllt10 Anapc2 Ssna1 Man1b1 Tmem250 Wdr5 Ddx31 Gtf3c4 Setx Crat Ptpa Pomt1 ENSMUSG00000086216 Golga2 Swi5 Fpgs Hspa5 Gm43761 Ptgs1 Strbp ENSMUSG00000108210
Golga1 ENSMUSG00000098320 Tnfaip6 ENSMUSG00000064263 Lnpk ENSMUSG00000087205 Fkbp7 Itga4 Cerkl Dnajc10 Caprin1 Or4k51 Slc12a6 ENSMUSG00000096764 Ino80 Sptbn5 Cdan1 Ctdspl2 Mageb3 Slc28a2b Atp8b4 Anapc1 Ckap2l Gm14023 Tmx4
Kif16bos Thbd Nxt1 Gzf1 ENSMUSG00000074739 Gins1 Uqcc1 Serinc3 0610039K10Rik Slpi Acot8 Zswim3 Tbl1xr1 Gm43672 Gpr160 Fxr1 Gm43077 Atp11b Hspa4l Slc7a11 Noct Elf2 Supt20 Mnd1 Rfx5
Ecm1 Ciart St7l Capza1 Gm12502 Gnai3 ENSMUSG00000106108 Gclm ENSMUSG00000057359 Mir760 ENSMUSG00000105057 Larp7 Zgrf1 4930519L02Rik Odf2l Dnai3 Ssx2ip Sdcbp Bach2os Pnrc1 Psip1 Plin2 Gpbp1l1 Nasp Ccdc163
Mmachc Cdc20 Ndufs5 Zmym6 Phactr4 Pigv Cep85 Gm12982 ENSMUSG00000085002 Gale Cplane2 Hes2 Pex10 Sema3c Orc5 6030443J06Rik Abcb8 Atg9b Slc4a2 Cdk5 Rbm33 Ppm1g Ywhah Poln Haus3
Zbtb49 Lyar Gm43020 Mir5098 Cenpc1 Stap1 Cox18 Ccdc158 Anxa3 Bmp2k Gm9484 ENSMUSG00000098396 Ccdc18 Tmed5 Myo1h Sppl3 Pxn Trafd1 Gm42020 Naa25 Fam216a Gpn3 P2rx7 Diablo Clip1
Gm43797 Mphosph9 Mtrfr Kmt5a Snrnp35 Kctd7 Abhd11 Gm43372 Tbl2 Lrwd1 Alkbh4 Katnal1 Gm15409 ENSMUSG00000108207 Gm42791 5930430L01Rik Gm43150 C1galt1 Tfec ENSMUSG00000085264 Gm42852 Cyren Nup205 Ezh2 Lrrc61
Tax1bp1 Gm43966 Znrf2 Gm44050 ENSMUSG00000108227 Nr2c2 ENSMUSG00000098674 Gm44101 Setd5 Gt(ROSA)26Sor Tada3 Arpc4 Zfand4 Gm44103 Gm18485 Hnrnpf ENSMUSG00000042087 Fbxl14 Fkbp4 Gm10069 2310001H17Rik Clec12a Olr1 Smim10l1 Gm17088
Atf7ip Gm44140 Aebp2 Gm44013 Gm45409 Sae1 Calm3 Ccdc61 Opa3 Ccdc97 Sertad1 Akt2 Psmd8 Yif1b Akt1s1 Tbc1d17 Mir707 Irf3 Bcl2l12 Nucb1 Tmem143 Syngr4 Odad1 Gm45442 Gtf2h1
Hps5 Spty2d1 Gm32031 Nav2 Gm44686 ENSMUSG00000087896 Polg ENSMUSG00000108599 Akip1 Gm23100 1600010M07Rik Arl6ip1 Ccp110 Kdm8 Maz Spn Prr14 Tial1 Gm32816 Arhgef18 Gm7461 Gm6410 Irs2 Adam3 Nsd3
Ash2l Saraf Cyp4v3 Cdkn2aip Hmgb2 Pbx4 Armc6 Sugp2 Upf1 Ocel1 Bst2 Pgls Ap1m1 Gm39197 Med26 Nwd1 Noazfp Tecr Dnajb1 Ddx39a Mir27a Mir24-2 Mir23a Gm26532 Mir3074-2
Calr ENSMUSG00000087685 Siah1a ENSMUSG00000074178 ENSMUSG00000098534 Cnep1r1 Crnde Mt2 Gm45774 Mt1 Gm7418 Ciapin1 Coq9 Adgrg3 Gm45782 Atp6v0d1 ENSMUSG00000104168 Edc4 Utp4 Chtf8 Derpc Zfp1 ENSMUSG00000110459 Taf1c Banp
Gm27011 Spg7 Tcf25 Taf5l Kbtbd3 Aasdhppt Birc2 Raver1 ENSMUSG00000086016 ENSMUSG00000111497 Cdkn2d Ilf3 Anln Matcap2 Zbtb44 ENSMUSG00000111673 Prdm10 4930517E14Rik Hyls1 Pate2 Ccdc15 D630033O11Rik H2ax ENSMUSG00000105072 Gm48853
Hyou1 ENSMUSG00000111088 Kmt2a ENSMUSG00000110773 Jaml Etfa Neil1 Prmt2ip Clk3 Cyp11a1 Gm22830 Syncrip Morf4l1 U2surp Gm28424 Msl2 Poc1a Abhd14b Abhd14a Rassf1 Ndufaf3 ENSMUSG00000103103 Mir191 Map4 Setd2
Prss46 4930520O04Rik Cx3cr1 ENSMUSG00000111792 Gm16383 ENSMUSG00000082005 Pabir2 Bcap31 Abcd1 ENSMUSG00000015290 Mir223hg Pbdc1 Chmp1b2 Tent5d Gm7158 Gm15201
